Organism: Homo sapiens
Source: miEAA, miRPathDB GO Biological process mature

microRNAs (22):
hsa-miR-125a-5p hsa-miR-126-3p hsa-miR-135a-5p hsa-miR-140-5p hsa-miR-145-5p hsa-miR-153-3p hsa-miR-196b-5p hsa-miR-199a-5p hsa-miR-200b-3p hsa-miR-200c-3p hsa-miR-205-5p hsa-miR-21-5p hsa-miR-212-3p hsa-miR-29a-3p hsa-miR-29b-3p hsa-miR-29c-3p hsa-miR-34a-3p hsa-miR-378a-3p hsa-miR-429 hsa-miR-451a hsa-miR-574-3p hsa-miR-744-5p

microRNA set: renal tubule morphogenesis
